KIDNEY (BULK TISSUE)
Homo sapiens, Enrichr library ARCHS4 Tissues

Set type: genes most highly and specifically expressed in a cell line or tissue across uniformly processed public RNA-seq samples
Resource: http://amp.pharm.mssm.edu/archs4

Genes (2316):
GPR160, COCH, COL6A4P1, HAO2, JPT1, CMTM8, EBPL, PPDPF, YEATS4, RPL10AP5, MRPL57, PARK7, BUD23, KRT8, RPS26, GLRX2, POLR3K, POLR2L, RBBP7, ELOCP2, HOXC13, RPL24P2, PPIA, MT-ND6, RPSAP48,
PRDX1, RPL5, LRIT3, RPS7P5, NRARP, EEF1B2P2, METTL5, RPS26P2, ELAC2, KIF2C, CCDC74A, APIP, RNF181, GARIN2, BTF3P11, RPS23, SNRPC, VGLL1, PDCD2, RPL13AP, PPAT, ZNHIT1, RCN1, RPL36, RPL5P34,
BAG2, PRKAR2A, NOLC1, KCNJ8, KRT18P35, SSB, TMEM106B, CDCA3, CLCNKA, LIN28B, PDLIM1, RPS10P3, GUCY1B2, ZNF503, RPS12P26, MT-CO3, PHB1P4, SF3B5, TUB, GAPDHP68, FRG1KP, CCT6A, HOXA13, CNFN, NR1H4,
UHRF1, FRAS1, FOXN4, SSTR5, RPL10P1, AFM, PHF10, CLDN11, PHGDH, UQCRFS1, FSCN1, NDUFB11, TFAP4, STRIP2, C1QBP, PLAAT1, PHB2, ATP2A1, ZNF581, PAF1, EBP, TXNP1, PYCR1, SNF8, FOLH1B,
GLA, H2AC20, RNASEH2B, HABP2, GLO1, AP3S1, TBX3, FKBP10, RPL17P22, LDHB, PIGX, SRGAP1, SERPINA4, RPL23AP37, SEPHS2, ATP5MG, CASR, DDX49, TMEM9, RPL31P63, RPSAP21, SURF2, ADGRL2, MSI1, RPS7,
THOC7, RPS17P2, PROCR, NACA3P, TOP2A, RPS13, DEF8, GON4L, TIMCC, S100A13, NAA38, HNRNPA2B1, NDFIP2, MCRS1, CHCHD2, HNRNPD, CTU1, RPL31P49, PAX2, RNF40, UBL4A, PRPS1, RCN2, CYCS, RAD54L,
DUS3L, VTI1B, POLR2H, COL25A1, RPS7P13, ITPRIPL1, MRPL28, NEPNP, TUBB, PNKP, MACROD1, ICMT, POPDC3, IRX3, RPL26, EPHA6, RPS20P31, EEF2, JTB, FASN, HOXD4, RFC4, PSMC1P5, RPS10, CRACR2B,
NACA4P, COL9A3, ZCRB1, CENPF, MRPL11, SLIT2, TRMT112, PSMC5, COX8A, BASP1P1, FAIM, RPSAP63, DCTPP1, PRDM6, RANGRF, RPSA, RDH14, DIPK1B, TUSC1, SNRPB, MDH1, AADACL4, NOP56, NKX2-5, NOP16,
LHX1, KXD1, DSP, MZT2A, S100A11, RRM2, DNASE1, TUSC2, C1QL1, DCXR, HOXC4, RPS2P7, RPL30, RPL31, ARHGAP8, FUOM, TIMM17A, RPL10P14, CLEC18B, NIP7, SKIL, CHCHD3, UCK2, SAPCD2, NPY5R,
POP1, EIF3I, ASS1, MCIDAS, SNRPD1, KCNJ16, RPL32, CCDC85B, TIMP1, TINAG, RPL18P13, RNASEH2C, TMEM72, ALG1L1P, PRCC, RPL10AP6, SAP18P2, UCHL3, HDDC2, NKX6-1, MRPL17, HOXD3, PPARA, CALCB, TUSC3,
PARP1, ZNF426, SNRPA1, APOC1, PRDM13, NT5C3B, ABCC6P1, UNCX, TXNL4A, TUBB4B, CTSL3P, TIMM50, DYNLT1, GNB2, MXD4, ZNF598, POMP, ARHGEF10, TMEM52B, NDUFC2-KCTD14, CNPY2, HMGB1P26, MCM6, RPSAP43, AAMP,
NUDT11, PLA2R1, SLC25A1, DEFB1, NME2P1, ALDH1A2, MRPS15, RPSAP5, PRDX4, CALML3, BMPR1B, MAZ, HOXC5, HNRNPM, PRAME, ATP5PB, OSBPL6, EEF1E1, SFT2D1, CDC6, TRABD, MT-ND1, COPS6, SLC6A13, WT1,
MRPL9, PCDHGA10, SLC35B1, SALL1, HNRNPDL, RPL23AP44, DNAJC25-GNG10, H3-3A, TCEAL8, EEF1B2, IGF2BP1, MCM2, NABP2, DUSP9, MLST8, ATP6V1G1, SEC13, HELLS, SDHB, LSM6, RPS13P2, RPL7AP58, SLC22A13, RPL35, CAMK1,
ARHGDIA, TIMM9, CILP2, NDUFAF4, ANKRD18B, RPL7AP8, RPL17P11, ATP12A, MTNR1A, RPL41, SLC5A8, RPL38P4, ALDH7A1, GGCT, RPS8P10, GBP1P1, MIS18A, IBA57, GUCA1C, ATP5MGP2, SLC6A8, YY1, HOXA2, RPL12, UBE2T,
RWDD1, DDX52, RRS1, REEP5, RPL23AP74, RPP21, RPL37A, MGARP, KDELR1, SLC13A1, GRK6, PITX1, SF3A2, TMEM256, RPL41P2, HOXA11, RPL15P1, NASP, TUBB4A, CENPH, PLAG1, HOXC6, PTMA, TSFM, RHOXF1P1,
FABP5, U2AF2, KTI12, GUK1, ENAH, NDUFS8, DCPH1, FXYD6-FXYD2, DLX4, B4GAT1, EEF1D, UTP18, NDUFB4, RPL17P3, DHX9, PRTG, AFP, SHROOM1, RPL12P38, MZT2B, CCDC124, TCF24, CYB5R3, SF3A1, NDUFA3,
POLR3G, CKS1B, RPL5P22, CCDC34, BCL2L12, RPS26P43, RNF187, TIMM10, BRIX1, CIMIP2A, EXOSC5, SLC27A2, PIM3, TFAP2B, CALM3, SNRPF, EEF1DP3, CISD2, NELFE, KLK1, AK4, COPRS, RPS7P1, KLHL13, HMGB2,
SDC4, LIPH, PSMD14, ARHGAP40, RPL9, MRPL27, HOXD13, CHRNA5, CD2BP2, UCHL5, SUMO1, RPS7P12, HIF3A, RPS24P18, PPIF, IRX5, MRPL4, PTGES3, SMTNL2, HES4, GTF2H2, SERF1B, FAM81A, NCAPD2, AFMID,
MRPS18B, SLC25A11, CCDC181, RPL38P3, PGRMC1, MRPL15, RPS17P5, MICOS10, NSA2, MXD3, MFF, RPL37P6, NCLN, RUVBL2, RPL23A, SCYL3, RPS19BP1, TTLL12, CYP4A22, CYSTM1, RACK1, DEK, MRPL36, SNX18P26, BRI3,
TSPAN3, OAZ1, PPP1R14B, SCOC, RPS19, FGB, NACA, BTF3P5, PFDN6, KAAG1, DEGS1, RPL23AP26, HYPK, AVPR1A, JUN, KLHL30, KCNJ3, RHOV, SOSTDC1, SLC25A4, RPL23AP69, MNS1, GLYATL2, PERP, SOST,
NUBP2, NMU, ITPA, TUFM, CALCA, MTA1, RPL23AP91, PRCP, CSE1L, HMGB3, NKX3-2, UBE3D, SLC1A5, CDKN2C, SNRNP70, WASF1, KIF11, NSMCE4A, PLK1, CCT5P2, DPY30, NLRP3P1, MRPL43, GMNC, SCARB1,
SLC30A7, KCNJ1, ADH6, TRIP6, MRGBP, HEBP2, SUCLG1, SORD2P, RNF128, PGP, SLC17A3, SNRPD3, EEF1A1, ATP5MKP1, UGT1A8, PCMT1, LYAR, TIMM22, CHST6, S100A10, SYAP1, GMPSP1, NTHL1, DYNLRB1, NUCLEOLIN,
RPL36AP43, CD81, SUGCT, HMGB3P21, EIF3C, RPS4XP7, UBE2D2, SMYD2, KRTCAP2, RAD51, ZNRD2, SLC37A4, TMEM160, RAB4A, TMTC3, TIMM23, RRP1, PARD6B, RNF183, MRPS34, BRI3BP, RPS26P47, SAMD11, SNRPA, NIFK,
GNG5, HACD3, NCAPH, LONP1, MYBBP1A, RPL8, CMBL, RPL37P23, RPS2P55, COX6A1, ABT1, GTF2IP13, BUB1, OSTN, NEFM, HNRNPA1P54, PIN4, PODXL2, MRPL55, CLCNKB, GTF2A2, ATP5PF, SERBP1, RHOXF2B, LSM4,
SMC1A, TUBB6, ABCB1, UNC5C, GRB7, POU3F3, GATC, GNPNAT1, FOXI2, NSUN2, PRKAA2, TMEM70, ADAMTS1, RFK, MAGEF1, RPL30P4, CDC34, RPL5P17, RPS2P2, KIF22, LAMTOR5, MRPL14, SDHA, PMF1, KRI1,
PMAIP1, ATP5F1D, DUT, SLC19A1, HDGF, KLRG2, TBCAP2, UQCR11, RPL5P29, SUMO2P3, LRATD2, LTV1, KCNJ15, IRS4, HDAC3, ME1, HSPE1P6, GATA2, KLF4, FLT4, HOXA10, RSL1D1, TMEM14C, DPH1, TMEM258,
RPS12P23, UFD1, UGT2B7, IMPDH1, TARS1, ATAD3A, PPAN, RPL24P4, MRPL54, EPPK1, UGT2A3, ZBTB45P1, ANKRD1, TMA7, LRRC75A, CTSLP1, RNF186, PABPC4, RBMX, KPNA2, PRDX2, ATP1B3, RPS5, PPP1R14BP5, RFC3,
FAM216A, KLHL23, EPHA7, MRPL58, RPS20P24, KIF4A, ANP32B, UQCC3, PTMS, RPS19P1, EMC4, PTPMT1, NT5DC2, POU4F1, LSM10, CYP24A1, SINHCAFP3, NAXE, RPL10P5, SLC25A5, CDK16, RPS16, RPS10P2, CLUHP6, SCYL1,
NAP1L1, UGT3A1, LRP2, MTND1P23, CCNQ, RPL28, CAPN15, S1PR2, TMEM243, RPL23, PAICS, BCAS2, LYPLAL1, RGS16, TUBG1, RPL13AP20, AGXT2, EXOSC1, STEAP1, PFN2, ACP1, FBL, CALML4, AKT1S1, LAPTM4B,
TRABD2B, EIF4E2, RPL12P13, JMJD8, AGTR2, VDAC1P8, TMCO1, SLC25A37, UQCC5, OCA2, MNX1, NDUFS5, UTP11, PDE11A, RPSAP53, RPS8P3, NKD2, PITX3, DHCR7, RNF5, SCGB1D2, DENR, CCDC144BP, CHTOP, SMDT1,
TFCP2L1, DZIP1, HSPA1B, MTHFS, SDF2L1, UBE2E3, MSX2, NTNG1, NDUFS6, RPL36AP53, EMC7, P2RY11, ATP6V1G3, TMEM126B, MEA1, GEMIN4, GRPEL1, RNF126, RPS18P9, RPS4XP9, ATP5F1E, NDUFC1, EMG1, HAX1, IFRD2,
SYT14, NENF, HDLBP, ATP5ME, RPL36AP26, AEN, PSMD6, MRPL34, LOC102724560, ALX4, TUBB2B, ELOA3DP, MRPS23, DNAH14, GCGR, SRPK1, MCM7, FANCD2OS, ERI3, DLX2, RAD51C, CTU2, RPS4XP1, MRPL22, PRDX6,
ERICH5, VARS1, PDCD5P1, PGK1, ROMO1, ATF4P4, SACK1B, POLR1C, AKAP12, EIF4G1, GINS2, PALM3, EWSR1, NDUFAF2, GPM6A, MTCYBP32, RPL5P8, ENOPH1, CHLSN, CWC15, KLHDC3, HES1, RRP7A, HOXD8, MTAPP2,
GSTP1, PLCE1, RPL7AP33, NABP1, HNRNPA1P40, LSM1, HOXD1, EYA1, UQCRHP2, CHCHD2P8, MTERF3, MCM5, EFNA5, TMEM171, RPS12P5, AUP1, CWH43, AIG1, RRP1B, CCDC86, HSPA12A, IRX6, RPL10A, TXN, PYCR2,
PPP5C, SLC25A6, ASPNAT, DKC1, NDUFS3, DSG2, RPL23AP17, AADAT, TBX18, ECHS1, EIF5A, SLX9, RBM42, TRIM41, PGAM1, RPL12P14, CHCHD1, RIPPLY1, YIPF4, TMEM259, RAB13, UBL7, RHOC, ENY2, CLDN19,
HIRIP3, NKX2-8, FAM107A, SLC25A3, PACSIN3, HOXA9, FAM89A, NACA2, UBALD1, H3P36, NTPCR, CENPM, SLC29A2, SLC4A9, LYPD4, RPL12P33, EMC6, SYPL2, NCAPG, RPS6P16, HMGN2, CLTRN, RAB40B, TTC28, WDR5,
SIX2, FOXD1, OR7E14P, RPL4, MYDGF, PCNA, ALLC, CIB1, TBX2, SH3GL1, NDUFB6, KAT2A, B9D1, NDUFAF3, RPL12P15, UQCC2, MAD2L2, RPL31P11, MPLKIP, IMP4, CENPW, TPT1P4, PDF, MRPS22, HOXA5,
TMEM242, RPLP1, ZNF385B, ZNHIT2, EIF4EBP1, MNAT1, AHSA1, RPL36AP29, MRPL46, GBX2, DCDC2, RPS14, NDUFA2, ATP4B, RPLP0P2, RPS4XP11, RPL24P7, RPL12P30, COX7C, HINT1, LOC102724594, OR9Q1, PLA2G12A, SUMO3, CCT8,
SIX1, R3HCC1, RPL23AP42, CCNB1, FMNL3, CHPT1, TMEM161A, TRIP13, MORN2, COX5B, SERTAD4, SLC22A24, REXO4, TFAM, RRP36, NANS, HOXD10, SNRPGP10, ZNF580, BIRC5, ADSL, NDUFAB1, MPV17L2, SAP30, CDR2L,
HMX1, RPL23AP41, ISL2, POMGNT2, ATP5PD, PSMD3, LDHAL6EP, NPAS1, ZMYND19, RPS7P4, RAPGEF4, CEP43, MRPL18, PSMD8, KIF7, TK1, ATP5PO, HOXB7, RPS4XP10, THRB, ASF1B, RPSAP73, COX7CP1, RPL12P10, RPL36AP48,
PSMB6, MECR, UGT1A4, TPX2, RPL32P34, MFSD2B, MRPS28, AIFM1, PTDSS2, RPL7AP60, LARP6, MAST4, HOXD9, ATP6V1G2-DDX39B, PLEKHH3, DYNLL1, MTRF1L, MIF, HSPE1P5, TEAD4, MZT1, KLHDC9, HSPE1, SIM1, C17orf58,
RNF26, SLC25A10, CHCHD7, RPL4P3, RCC2, MRPL24, MELTF, TSPAN12, CYS1, AMH, GGH, GOLM1, GALNT18, CYP4F32P, RPL15, P2RX2, NSUN5P2, TSEN34, NDUFC2, NME1, TMEM52, AURKB, BEX3, PPIL6, EXOSC9,
COA6, LAMC3, UBXN1, EDN2, ANXA2, ARV1, MYL6B, HOXC9, MRPL45, HS6ST2, PLS3, FOLR1, HNRNPU, LMNA, IREB2, NOP58, BCAT2, ETFA, NOB1, AP2S1, GAR1, PSMB2, GAPVD1, COG8, EEF1A1P31,
ZBTB45P2, ARF1, ADRA2C, CLPTM1L, AKR1A1, RPL27A, REEP4, BOLA2B, MTHFD1L, MAD2L1, FEN1, GCSHP5, TOMM5, FEM1A, MRPS10P1, HSPA1A, CCT4, EDF1, RPL26L1, ATP6V0B, TRPC7, YBX3, CENPV, WDR72, PIGQ,
TMEM38B, ESPL1, COX5A, SELENOF, PRPF19, FDX1P1, TOMM34, FOXD2, SERPINA6, HSPB1P1, PEX3, HSPA4, SDC2, CKMT1B, SLC9A2, DESI1, RPS4XP8, PA2G4, HNRNPAB, ZNF768, SNRPG, COMP, AURKA, MRPL2, SRSF2,
GRB14, MTRNR2L11, RPS4XP2, SIX3, MRPS16, RPL30P11, ATAD3C, C1GALT1C1L, SLC22A7, MCMDC2, RPS21, SLITRK5, MET, THOP1, DUXAP8, PDZK1IP1, MACC1, DBNDD2, CCDC167, MCCD1, PTBP1, C1QL4, RPL17P25, FUS, PCBP1,
EIF1AX, SMARCB1, MTHFD1, BCL2L2-PABPN1, CDCA7, DHX33, DSCC1, RPS23P8, RPS26P35, AKR7A2, DUS1L, TMEM183A, HOXD11, HOMER2, SOD1, PITX2, NDUFB9, MTARC2, VKORC1, NDUFA8, RPS2P28, RBX1, DNTTIP1, DPM2, DDRGK1,
COL4A1, HDAC1, SLC39A1, TMEM200B, LACTB2, FCAMR, BYSL, AURKAIP1, CBX2, VIM, DNAJC12, NBEAP3, RANBP1, HMGA1, KRT18P51, RPS18P12, HEY1, RPS12P2, MORF4L2, NKX2-4, KATNA1, ILF3, RPL12P19, RAN, PTOV1,
CTTN, DBN1, DNPH1, PAH, MTX1, SFXN1, TBX20, UBE2I, SPCS1, RPS3AP46, RNFT1P2, ART5, METTL16, PXMP2, SH3GL3, SF3A3, BTBD7P1, RPS8, FTCD, MANF, DLX6, RPSAP28, SIX5, EIF4A1, WARS2,
RPS7P3, SERF1A, KHSRP, SF3B6, METTL2A, NLE1, CTPS1, MMAB, KNSTRN, TROAP, VDAC2, HYCC2, RDH11, PCBD1, HSD17B10, PLAC1, EYA4, SKP2, HOXB5, ENSA, MOXD1, HMGCS2, CDC42EP1, PRC1, SLBP,
CHCHD10, DLX1, GATA6, MALSU1, FMO1, RABL6, SPATA4, PNP, ATP6V0A4, RPL13P, LSM7, AKIRIN1, RPS15, RPL23AP19, TOMM22, DYNC2I2, HMGB1, OAT, CLDN2, TMEM11, EIF3J, METAP2, DPEP1, ARHGEF26, CDKN2A,
TUBA1B, NDUFV3, CERS2, EXO1, PDCD2L, COA4, TIMM8A, HOXC8, SLC17A1, HSPE1P11, TSPAN1, HAUS7, POP7, RPL15P18, CDIPT, FAM184B, OGDHL, LRR1, RPSAP29, FADS3, DNAJC21, PTGES2, DCUN1D5, CDK2AP1, RPL19P21,
YBX1, SHISA3, FOXE1, SNU13, CCNO, NDUFB10, TTLL10, TRIAP1, FOXC1, HSPD1, PIGS, CTXN1, TFAP2A, ZNF268, CFL1P1, PPM1G, SLC22A8, CCT5, CNTLN, RPL17P37, ERBB3, JAGN1, MARVELD3, CA12, MCM4,
SERPINA5, SLC2A4, RPS3AP42, CPVL, NOL7, HNRNPF, POLE4, CDC25A, RPS3P7, MTND1P27, COMMD8, CYCSP24, STOML2, PSMC2, PHB1, CKMT1A, EXOSC4, NME2, STC2, CISD1, RPL37AP8, LRPAP1, GLRX5, RPL37AP1, AK2,
RARB, RAB9A, POLR1H, BICC1, IRAK1, TMEM147, PBK, CAMTA1, ATF4P2, MCM3, SPR, FOXF2, TACO1, TCEAL9, SMS, PKIB, COQ3, TOE1, MRPL38, ALB, SEC61B, SUSD5, F11, RIDA, ECI1,
SMIM11B, ELOC, OLA1, SF3B4, NYX, RPF1, RCC1, HOXA4, RPL22, COPS9, MAIP1, RPSAP74, UGT1A6, SLC22A12, GTF3C6, CDC45, RPS12P27, FXYD4, DMRT2, HOXB6, SNX9, HOXA3, RPL7AP31, CLDN16, HNRNPC,
ZNF296, CA2, CLRN3, RPL24P8, ACE2, NAE1, ATP6V1F, COA1, PPIAP33, PEBP1, MMACHC, RAB32, SP9, POLR2J, PTRHD1, EIF5B, EIF5AL1, DBNDD1, RAB40AL, TYMS, RAB40A, PTTG1, RAC1, RASSF10, SNX18P7,
MRPL3, CCT3, RPLP2, HDAC2, TEX15, LAGE3, GEMIN7, CKB, RFC5, HCCS, COL8A1, FARSB, OIP5, FBXL17, HNRNPA3, RPL37, RPL5P35, SPATA17, UBE2L3, GET1, IMP3, RPL17P41, SNX3, MRPL51, NR2F1,
ALDOB, YIF1A, PSAT1, NT5C, HPF1, PCSK1N, RPS4XP6, SMO, RBM8A, RPL23AP75, RPS21P4, RPL35A, LDHA, JMJD4, RPL24, ALX1, CNTNAP3P2, SKA3, PCOLCE2, PCGF6, RPS7P6, KCNJ12, UMAD1, GAS1, ADRM1,
RPL12P47, FKBP3, MPPED2, RPL36AP13, PPIL1, CCNC, BOLA3, PSMG1, DPYS, UNC5B, SDC3, HPD, SRM, ZIC5, HOXC11, H4C3, CD320, ANGPTL3, HM13, RPS23P7, CENPA, GRWD1, SYNGR2, GNGT1, NUDC,
NOAZFP, CSTB, DEPDC1, ARL6IP4, UBE2C, RAD51AP1, ZNF703, NPR1, RBPMS2, SYNCRIP, ABHD17A, CDK1, PTMAP5, PSMC3, NUS1P2, PYGL, PTPRU, RPAIN, ACVR2B, TPT1P12, A4GNT, GADD45A, INSRR, NDUFA11, HRAS,
NHP2, RHOB, WNT11, RBM3, RPL13, TCEAL4, RPS7P10, BANF1, KRT10, BHMT, DVL1, EMC8, DCAF12L1, HMGN1, NDUFA12, EIF2B3, GLIS1, ID4, SNAI2, ASPM, RPL31P7, KRT18, LRRC4C, CRYAA, SLC25A48,
WLS, PRODH2, DPCD, RPS2P5, ITGB1BP1, RPL6, RNPS1, DAZAP1, COMMD4, SVBP, ZC3H8, MRPL12, PDXP, SCO2, CDH6, UBE2M, EMC3-AS1, CCT7, RPL27AP5, NR2F2, PPP4C, ID2, NACAP5, SRP9, PFN1,
RPL36AP21, MPC1, CBS, HMGN1P17, MRPL19, KRT223P, RMND1, HNRNPA1, NOTCH4, GNL2, FDX1, ACMSD, SCNN1B, LPIN3, RITA1, MRPL40, YWHAE, RPL6P25, RPL29, HS3ST3A1, HIGD2A, TAF10, TMEM141, IFT57, CDC20,
TSR3, RPL23AP16, ANTKMT, FGFR3, FSCN3, PSME3, CYC1, UBL5, SPTBN2, GABBR2, LMNB2, HPRT1, FKBP2, RIPK4, DHX40P1, TOMM40, MTFP1, TFDP1, LSMEM2, BCKDK, EEF1GP5, ASB15, YIPF2, GADD45GIP1, RPL36AP51,
APRT, EIF3H, TOMM20, LRP3, RPS6P20, VPS72, CCND1, NGDN, PRPF31, OR11M1P, ATP5MF, TLCD3A, SLC34A3, C3orf85, GIPC1, HOXA6, DDX21, DNAJC19P9, CISD3, CYP39A1, NECTIN2, SLIRP, ZNF561, SLC4A1, NEFL,
THOC3, ZWINT, DMKN, NUP62CL, QKI, NAT8, GFER, RPS26P56, BOP1, B3GALT6, PDCD5, YDJC, NPHS2, NEK8, RPL23AP65, MDK, RPL18, EFHD1, POLD2, RPS6KA6, PYURF, MTND5P11, RPS24P17, LTO1P1, RPL23AP30,
BCAP31, RPSAP6, DEAF1, POLR2I, UBE2S, MSR1, ZNF511, YWHAEP7, ARMC6, TLE1, FAM50A, RPS25, INO80E, FOXC2, ATP5MC1, PPM1N, LBX1, NDUFB8, GPRC6A, ERAL1, CYCSP45, RPS12P21, PRAC2, SLC25A39, RPL23AP95,
EIF3D, RFC2, SLC6A19, FOXI1, SLC12A1, BBOX1, CENPU, SLC22A6, DEPDC1B, COX11, RTCA, PLD5, SLC22A2, H2AZ1, RPS8P6, RPL11, CMSS1, PPP2R1A, GARIN5A, EI24, MND1, CLDN8, TCP1, HOXB8, QRFPR,
UBXN8, HCFC1, RPL7A, SPAG17, MYOG, HSPBP1, CEP72, NCAPD3, MRPS21, CENPS, USH1C, COX17, TRMT10C, RPRM, MRPL23, PKN3, PNKD, RPS29, EIF4H, COL4A2, XRCC6, ZNF280B, SCARA5, RPS7P14, TXNDC17,
FGF12, HSBP1, KATNB1, ARPC5L, CIAO2A, DTL, KLHDC7A, GPN3, OR2A13P, RPL23AP52, CDX2, AAAS, PCSK6, PLEKHJ1, ABCC6P2, SSBP1, BAIAP2L1, CLEC18C, BPNT1, PWP2, SHMT1, RPL4P4, GBA3, CCNB2, RPL12P25,
DDX56, HMGB1P5, THAP5, ATIC, PSMD4, PAGR1, LHX8, EIF3F, FBXO17, RPS4XP17, KDELR2, RPL23AP93, ALG14, EIF3B, RPL14, FARSA, ECE2, PREB, IMPDH2, CBR1, RPL13AP2, XTBD1, PMPCB, DIMT1, RPL12P35,
NUDT5, MYC, BTG3, RPS28P7, ATF4, GLYAT, RPL4P2, LSM2, PSMB1, CDH16, WDR18, MAGOH, EIF4A1P6, RPS2P46, RPS7P11, GCSH, BMP7, COL2A1, KNG1, KLK8, ISOC1, OVCH2, PDHA1, SAP18, WDR77,
GPS1, CHAF1A, TBCA, UQCR10, CDCA8, FHP1, PPA1, BEX4, SUMO2, COPE, RPL23AP12, SCIN, PEG10, REXO2, NDUFS4, MFSD12, ACTN4, ELOB, HSPA4L, FABP5P11, TMEM109, WDR43, KIF26A, RNF2P1, NPM1P40,
GPI, TOMM7, RPL36A, MTCH2, UQCRQ, TMEM106C, TARBP2, TOMM6, CRYGD, SDF4, NSUN5, TPI1, RPL29P33, FBXL21P, CCDC59, LMOD3, RTL8B, RPSAP61, FAU, PABPC4L, SAE1, RPS11, ASNS, PDCD6, ANAPC11,
HDHD3, DCD, PPARG, GDE1, SSNA1, ENPEP, TNC, THAP7, TRMT1, IFT25, GARS1, SLC17A2, POLE3, TIMM8B, SLC28A1, LRIG3, STRAP, RPS2P24, DLX5, AHCY, UQCRH, MAGEB2, FAM162A, MRPS24, ARG2,
STUB1, ATP5F1EP2, EEF1A2, SMAD6, IQGAP3, TMEM223, B4GALT2, MED24, PSMC3IP, RNASEH2A, ISYNA1, RPS20, CIBAR1, DPH2, SLC34A1, CACYBP, MARCKSL1, RWDD4P2, EPHA8, HNF1B, RPL10, HOXB2, RPS7P15, SHOX, HMBS,
MRPS35, ATP5MC3, MRPS9, EIF2AK1, SLC6A15, GSTM3, FZD5, PTPRF, UGT2B4, RPL27, OSR2, SPAG5, RPUSD3, RPL13AP5, NKX3-1, PSMA7, MYCBP, DDX54, PSMB5, ENO1, RPLP1P11, CDKN3, ODC1, CLPP, ITGB6,
MARVELD2, SLC7A2, IGLVIVOR22-1, DHFR, MYO10, RPS4XP22, SBDS, RPS7P8, CCDC89, HMGN3, RPL15P21, RPS18P13, CCNA2, FKBP4, MSX1, NUSAP1, PRMT1, MDH2, SLC39A14, GPATCH4, TPD52L1, RPL31P61, CSNK1E, ATF4P1, POLR2E,
FDPS, NOP2, RPL12P27, CCN3, SGTA, UXT, TNNT1, HOXC10, SNX7, RPL17, SRSF1, MRPL20, FUZ, ELOCP21, RPL36AP40, PCBP2, AMBN, CLUH, HOXB9, DLL3, PRDX3, FOXG1, EMD, ZNF26, RPF2,
TUBA1C, AGPAT2, NR2F6, GPX4, IPO4, KANK1, PFDN2, HBQ1, H1-10, GART, RPS9, GLRX3, ALG3, DDT, PAK1IP1, MYBL2, MRFAP1, RPS4XP20, KIF12, RPL12P29, ZNF593, RPL19, CDC37, ELP5, MED19,
AIF1L, GCN1, PSMA5, CLNS1A, CTNNAL1, CDCA5, ISM2, FAF1, PLP2, PDLIM3, RNF7, RPSAP50, MRPL21, CYBA, AQP2, RTL8A, GAL, NPM1, FBRSL1, HSD11B2, RPL7AP3, HMX2, SNX18P8, PHF19, CDT1,
RPS2P1, RPS2, SLC26A7, NKAP, KAT7, FRMD7, RPS28, THAP4, MRPS26, EIF2S2, RPL36AP6, MRPL41, PAX9, PES1, CDC123, NACAP8, PIN4P1, SLC2A2, CHAC2, EIF4A3, MAPK15, NDUFB2, RPL19P18, TPH1, ESRRB,
NME4, RPL3P4, FGF8, PSMG3, RPL19P11, RPL36AL, VDAC1, SIGMAR1, CADM1, MCAT, SNAP47, PSMB7, NR6A1, SDHAF3, TMEM50A, TRIM28, GPX1, RPL36AP39, MRPL37, MTX2, SLC3A1, RPS2P35, HOXA1, ZNF771, SNRPD2,
NDUFA7, MDC1, PUSL1, BTF3, COASY, OR2D3, ARID3A, CSNK2B, RPL19P14, HTATSF1P1, RPS2P48, PPIC, PCGF2, POLDIP2, ZPR1, UCHL1, CBX1, F12, EIF3G, ATP6V0C, DNAAF3, CFAP144, TUBBP5, MRPS7, COMTD1,
NR2C2AP, ATP5PDP2, ATP5IF1, MRPS12, ENTR1, MIEN1, ABCA12, PTGER1, TSPAN6, CD151, FDX2, ARPC1A, DNAJC19, HAND1, SGK2, ZNF3, HSPE1P2, APOO, GATA4, CNIH4, GALK1, CFAP251, RPSAP75, TICRR, MRPL32,
UBA52, TMUB1, RPSAP54, DDX39A, DTYMK, ANK3, EEF2KMT, TIMMDC1, ID3, PDE10A, EBNA1BP2, RPL23AP59, RPL6P2, PDCD5P2, PKHD1, EIF3M, PTS, CDK4, MRPL39, BMS1P22, ATP6V1B1, BNIP3P1, PIMREG, PRELID1, TIMM13,
SLC25A5P6, SFXN4, MACROH2A2, SCML1, HNRNPH3, RPL23AP43, RUVBL1, SLC60A2P1, TLCD1, METTL21A, TMA16, BCCIP, CDS1, RPS6KB2, RPL5P28, CBX4, RPL7AP7, NCBP2AS2, MRPL52, PRELID1P1, PHLDA2, GSTO1, NOC4L, WIPF3, PELP1,
TMEM177, NDUFB7, NTMT1, RPL38, MKI67, LRRN4, POLE2, STRA8, CBX3, PPP1R14C, GNL3, SLC16A1, PAM16, EIF6, EMX1, HNF4G, SCTR, HEPACAM, SACK1D, RPS17, BCS1L, PHKA1, POGLUT2, ATP5MC2, PRR35,
MRPS30, VBP1, BUB3, RPL13P6, KCTD11, RPL35AP31, DRG1, ENPP1, SNRNP25, GNG12, COPS7B, TCOF1, EIF3K, SHMT2, NEDD4L, IKBIP, MROH2A, LARP1, GJD2, UBE2K, MRPS18C, ACOT7, GJA3, RRP15, SYDE1,
CNIH1, SLC25A17, NME3, LSM3P3, POLRMT, SLC6A18, UROD, PKMYT1, SRSF7, MRTO4, PSMB4, FBXO5, SNRPFP1, RNF148, SDHAP3, NUF2, POLR2F, NELFB, ERFE, HMGN1P14, PTH1R, HOXA7, UCKL1, SALL4, NPPC,
CCT2, POLR3H, ILF2, PDSS1, NDUFA6, GMNN, TMEM69, RHEB, FH, CFL2, RPS4X, YRDC, VTCN1, SIVA1, NAA10, SDC1, SLC13A2, SAC3D1, CDCA4, KIF20A, NRTN, PRMT5, MRPS2, LPAR4, SSRP1,
LIN28A, RBM22P2, RPL32P33, SRSF9, GSC, RNF122, NUCKS1, ATP1A1, RPS18, SFPQ, RPL15P20, HS3ST1, EN2, GDPGP1, ID1, H2AX
